Organism: Homo sapiens
Source: ChEA3, Enrichr query co-occurrence library
Content: the 300 genes that most often appear with the factor in gene lists submitted for enrichment analysis

Co-occurring genes (298):
EGR1, BHLHE40, ZNF763, MRTFA, HOOK2, FOS, JUNB, CADPS2, ZNF442, HOOK1, IFIH1, ZNF844, DLEC1, PCDHB16, PXDN, COLEC11, CDKN1A, PDPK1, CELSR1, ZNF439, ZNF441, HHAT, QPCT, VSIG2, ZNF700,
FANCA, ATF3, CXCL10, PRKCSH, SLC40A1, TP53INP1, GDF15, NCOA3, IRS1, IFIT2, AURKB, DDIT4, DDR2, ARRDC3, IFIT3, BTG2, ZNF443, ZNF682, LRIG1, DUSP12, ZNF14, ID1, LMO7, ADM, RIPOR2,
CHD6, SLC2A3, ARID5B, ZNF433, DPYSL3, ZNF606, DDX60, SOCS2, ABCB1, POLR2D, IGFBP5, FGFR1, ZNF136, HECA, ZNF440, MERTK, DHRS3, ZNF253, GADD45B, ZNF44, ID3, APOLD1, AKAP12, CPM, HDAC9,
ID2, PGF, ZNF790, LGMN, IDI1, ZNF585A, NREP, TCP11L2, TBC1D4, ZNF667, SERPINB8, VAV3, ZNF429, ZNF627, FMO4, SYTL2, FOSB, DUSP4, DPYSL2, ABTB3, ZNF491, ZNF43, STOM, MLF2, PKN1,
IFI44L, PTP4A3, NR4A1, CD83, ADAMTS1, ABCA1, CHEK2, NRP1, MAP2K6, ZNF91, NFIA, FBF1, IL6R, ZNF528, ZNF577, ESRRG, KIAA1217, TLCD4, ZFP30, CRISPLD2, KLF2, ZMAT1, CPEB4, SLFN5, ARHGAP42,
ZNF69, RGS18, KLF4, FZD9, RORA, SESN3, LGALS3BP, MYC, PRICKLE1, CEMIP2, RGCC, SLC7A11, NFIB, PTPRU, ASNS, ZFHX3, KLF6, ZNF829, CTDSP2, SERTAD4, JUN, SEMA3C, TGFBR3, INPP4B, ZBTB16,
F2R, PLK2, SMIM29, ZNF493, DUSP19, LHFPL6, TNFSF10, FOSL2, SLC16A6, CLU, LAMP3, MAN1A1, ZNF568, CCN2, PIGU, TXNIP, ZSCAN18, FADS1, SELENOP, CREBRF, SGK3, FRMD4A, TINAGL1, GADD45A, FASN,
NEDD9, HBEGF, TRAF5, TENT5C, MAN1C1, XAF1, ZNF555, KLF12, SERPINE1, IQGAP2, PAG1, CPA4, POPDC1, CITED2, BASP1, NFKBIZ, IFIT1, ZNF93, PLPPR3, GPNMB, NIBAN1, ZFP37, ZFP14, RNF150, PIK3IP1,
SLC38A2, LCOR, ZNF83, NPNT, AUTS2, GC, MTUS1, SLC7A5, CYFIP2, SLC1A1, DEPP1, OTULINL, TNS1, RGS2, GATM, IFI44, N4BP2L1, CCND1, RNF157, SLC7A8, PPP1R3C, ZNF569, ZNF827, CXCR4, BMF,
PIK3R3, INSIG1, PRSS23, ATP1B2, ENPP2, KANK1, ZNF382, ZNF506, ZNF350, BCL2, GEM, GNPDA1, GPX3, RHOB, COL14A1, MAFF, SERPINF1, CIRBP, CHAC1, TESK2, BHLHE41, RETREG1, SOAT2, CEBPD, SLC22A5,
IFT70A, ZNF135, ZNF486, KDM4B, NAV2, RHPN2, ZNF260, SORBS2, NFIX, ZC4H2, OSER1, AHR, RNF144B, PARP14, ZNF571, PPP1R15A, MGAT4A, THBS1, PRNP, DPYD, DUSP16, PDK4, SGK1, TOB1, EPHX2,
DUSP5, ZNF426, ZNF625, KDR, LONRF2, NR4A3, IGFBP7, MAML2, ANK3, DDIT3, TMEM170B, EPSTI1, ANKRD1, SMIM14, ZNF117, CD44, JAG1, TGM2, ARRDC4, IRS2, CLSTN2, DRAM1, TRPS1

Transcription factor: ZNF563 (zinc finger protein 563)
